GO term: cardiac muscle tissue growth involved in heart morphogenesis
Species: Sus scrofa
Database: Gene Ontology annotations
Description: The developmental growth of cardiac muscle tissue that contributes to the shaping of the heart.
Identifier: GO:0003245
Parent terms: is a growth involved in heart morphogenesis; is a cardiac muscle tissue growth; part of cardiac muscle tissue morphogenesis
Aspect: biological process
Evidence codes: IEA electronic annotation

Genes annotated directly (1):
- S1PR1 (sphingosine-1-phosphate receptor 1): involved in, IEA
